Organism: Homo sapiens
Source: Rat Genome Database disease ontology annotations
Evidence codes: IAGP association of genotype and phenotype; IEP expression pattern; ISO sequence orthology; ISS sequence or structural similarity

Genes annotated directly (7):
- IL27 (interleukin 27): ISO PMID:29494633
- TP53 (tumor protein p53): ISO PMID:29494633
- HLA-B (major histocompatibility complex, class I, B): IAGP PMID:2257626
- COL2A1 (collagen type II alpha 1 chain): IAGP PMID:7866404
- ENPP1 (ectonucleotide pyrophosphatase/phosphodiesterase 1): ISS from MouseDO
- IL6 (interleukin 6): IEP PMID:9489833
- TNF (tumor necrosis factor): ISS from MouseDO

Shown not to apply (1):
- HLA-B : no association, IAGP PMID:21927904

Further genes annotated to more specific terms (63):
- VIP (vasoactive intestinal peptide)
- RUNX3 (RUNX family transcription factor 3)
- CCL4 (C-C motif chemokine ligand 4)
- TLR5 (toll like receptor 5)
- TLR4 (toll like receptor 4)
- IL1R2 (interleukin 1 receptor type 2)
- HLA-C (major histocompatibility complex, class I, C)
- ERAP2 (endoplasmic reticulum aminopeptidase 2)
- ANO6 (anoctamin 6)
- RUNX2 (RUNX family transcription factor 2)
- PGF (placental growth factor)
- TAP1 (transporter 1, ATP binding cassette subfamily B member)
- THBD (thrombomodulin)
- IRAK1 (interleukin 1 receptor associated kinase 1)
- SOD2 (superoxide dismutase 2)
- ACE (angiotensin I converting enzyme)
- IGFBP3 (insulin like growth factor binding protein 3)
- MMP1 (matrix metallopeptidase 1)
- MME (membrane metalloendopeptidase)
- SKP2 (S-phase kinase associated protein 2)
- FBXL19 (F-box and leucine rich repeat protein 19)
- ADIPOQ (adiponectin, C1Q and collagen domain containing)
- MEFV (MEFV innate immunity regulator, pyrin)
- TNFRSF1B (TNF receptor superfamily member 1B)
- STAT4 (signal transducer and activator of transcription 4)
- IL12B (interleukin 12B)
- TAP2 (transporter 2, ATP binding cassette subfamily B member)
- B2M (beta-2-microglobulin)
- IL13 (interleukin 13)
- KDM5A (lysine demethylase 5A)
- NOS2 (nitric oxide synthase 2)
- PTGER4 (prostaglandin E receptor 4)
- PECAM1 (platelet and endothelial cell adhesion molecule 1)
- STAT3 (signal transducer and activator of transcription 3)
- MMP3 (matrix metallopeptidase 3)
- IL17A (interleukin 17A)
- ERAP1 (endoplasmic reticulum aminopeptidase 1)
- BMP4 (bone morphogenetic protein 4)
- TBKBP1 (TBK1 binding protein 1)
- JAK2 (Janus kinase 2)
- CD68 (CD68 molecule)
- FCGR3A (Fc gamma receptor IIIa)
- MIR337 (microRNA 337)
- MTHFR (methylenetetrahydrofolate reductase)
- NR4A2 (nuclear receptor subfamily 4 group A member 2)
- PTPN22 (protein tyrosine phosphatase non-receptor type 22)
- LRP5 (LDL receptor related protein 5)
- DUSP1 (dual specificity phosphatase 1)
- CRP (C-reactive protein)
- HLA-DQB1 (major histocompatibility complex, class II, DQ beta 1)
- CARD9 (caspase recruitment domain family member 9)
- LTA (lymphotoxin alpha)
- CYP1A1 (cytochrome P450 family 1 subfamily A member 1)
- CCR2 (C-C motif chemokine receptor 2)
- CXCL8 (C-X-C motif chemokine ligand 8)
- HLA-DQA1 (major histocompatibility complex, class II, DQ alpha 1)
- HLA-DRB1 (major histocompatibility complex, class II, DR beta 1)
- PSMB9 (proteasome 20S subunit beta 9)
- IL23R (interleukin 23 receptor)
- ANTXR2 (ANTXR cell adhesion molecule 2)
- TRAF3IP2 (TRAF3 interacting protein 2)
- ASPN (asporin)
- NOD2 (nucleotide binding oligomerization domain containing 2)

Disease: spondyloarthropathy
Heterogeneous group of arthritic diseases sharing clinical and radiologic features. They are associated with the HLA-B27 ANTIGEN and some with a triggering infection. Most involve the axial joints in the SPINE, particularly the SACROILIAC JOINT, but can also involve asymmetric peripheral joints. Subsets include ANKYLOSING SPONDYLITIS; REACTIVE ARTHRITIS; PSORIATIC ARTHRITIS; and others.
Identifier: DOID:1123
Synonyms: spondarthropathy; spondylarthrosis; spondyloarthropathies
Parent terms: is a arthropathy
Child terms with annotated genes: reactive arthritis (5); spondylitis (45); psoriatic arthritis (27)
